MP_ABNORMAL_UTERUS_SIZE
Mus musculus, MSigDB 2026.2.Mm, Mammalian Phenotype Ontology

anomaly in the size of the female organ of gestation

Exact source: MP:0004902

Members (164):
Acvr2a, Adamtsl3, Adnp2, Agpat2, Angptl3, Anxa1, Ap3b1, Apc, Aqp4, Arid5b, Asb7, Ash1l, Bax, Bfsp1, Bmal1, Brca1, Brd9, Btg1, Btg2, Cables1, Canx, Casr, Cbs, Cbx5, Ccbe1,
Cdh5, Cdk2, Cdkn1c, Cenpb, Cep55, Cftr, Cga, Chst10, Chst8, Cnga3, Crtc1, Cxcl12, Cxcl17, Cyp11b1, Cyp19a1, Cyp27b1, Cyp7b1, Dcaf15, Dhx58, Dnm2, Dock4, Dop1a, Drd2, E330023G01Rik, Ebf2,
Edn2, Eef2k, Efna5, Egr1, Epha1, Errfi1, Esr1, Fads6, Fam199x, Fancc, Fancl, Fat3, Fcrla, Fgf13, Fshb, Fshr, G2e3, Gata4, Ggh, Ggt1, Ghr, Gjb4, Gna15, Gnrh1, Gnrhr,
Gramd2a, Hmga2, Hsd17b1, Hsd17b4, Igf2r, Ikzf4, Inha, Kdm5b, Kiss1r, Kl, Kremen1, Lbr, Lepr, Lgr4, Lhb, Lhcgr, Lhfpl2, Lhx3, Lhx9, Lig4, Lmx1a, Loricrin, Lrp11, Marchf3, Mark2,
Med1, Mical2, Mink1, Mir505, Nhlh2, Nhsl2, Niban1, Nme2, Notum, Npc1, Nphp1, Npr2, Nr2c2, Nr5a2, Nsmf, Panx2, Papolb, Pax8, Pbld2, Pgbd1, Pgr, Phb2, Phip, Phrf1, Postn,
Ppm1n, Ppp4r3b, Prdm8, Prokr2, Prss33, Ptpn14, Rbms1, Rnf135, Rpe, Sacs, Sgpl1, Shld1, Sirt1, Slc17a8, Slc29a3, Slitrk2, Snd1, Sox4, Sp4, Spata46, Syngr1, Tacr3, Timm13, Timp1, Tiparp,
Tlr4, Trim13, Trim25, Trp63, Ube2j2, Ube3a, Vdr, Vgf, Vnn3, Wdr11, Whrn, Wnt7a, Zc3h12b, Zfp644
